Gene class: Elevated expression in central nervous system macrophage (brain cell type) (part 1 of 2)
Species: Homo sapiens
Database: Human Protein Atlas

Genes (1100):
- A2M: (group enriched, 1008.7 nCPM)
- ABCB4: (group enriched, 26.6 nCPM)
- ABCC3: (group enriched, 15.2 nCPM)
- ABCC4: (cell type enriched, 1176.0 nCPM)
- ABHD15: (cell type enhanced, 15.2 nCPM)
- ABI3: (group enriched, 45.6 nCPM)
- ABR: (cell type enhanced, 1131.8 nCPM)
- ACP3: (cell type enriched, 55.6 nCPM)
- ACRBP: (cell type enhanced, 5.7 nCPM)
- ACSF2: (cell type enhanced, 47.2 nCPM)
- ACSM5: (cell type enriched, 91.4 nCPM)
- ACY3: (cell type enriched, 53.5 nCPM)
- ADA2: (group enriched, 78.0 nCPM)
- ADAM28: (cell type enriched, 1395.1 nCPM)
- ADAMTSL2: (cell type enhanced, 103.0 nCPM)
- ADAMTSL4: (cell type enhanced, 7.0 nCPM)
- ADAP2: (group enriched, 292.4 nCPM)
- ADCK2: (cell type enhanced, 12.9 nCPM)
- ADCY7: (cell type enhanced, 237.1 nCPM)
- ADGRG1: (cell type enhanced, 175.9 nCPM)
- ADGRG5: (group enriched, 48.5 nCPM)
- ADPGK: (cell type enhanced, 165.9 nCPM)
- ADPRH: (cell type enhanced, 9.7 nCPM)
- ADRB2: (cell type enhanced, 63.3 nCPM)
- AGER: (cell type enhanced, 11.5 nCPM)
- AGMAT: (cell type enhanced, 9.9 nCPM)
- AIDA: (cell type enhanced, 86.5 nCPM)
- AIF1: (group enriched, 129.5 nCPM)
- AKAP13: (cell type enhanced, 1175.2 nCPM)
- AKR1A1: (cell type enhanced, 95.9 nCPM)
- ALDH3B1: (cell type enhanced, 10.8 nCPM)
- ALOX15B: (cell type enhanced, 2.0 nCPM)
- ALOX5: (cell type enriched, 355.2 nCPM)
- ALOX5AP: (group enriched, 118.7 nCPM)
- ALPK1: (cell type enhanced, 267.3 nCPM)
- AMOT: (cell type enhanced, 55.9 nCPM)
- AMPD3: (cell type enhanced, 119.2 nCPM)
- ANGPTL6: (cell type enhanced, 6.1 nCPM)
- ANKRD22: (cell type enriched, 6.9 nCPM)
- ANKRD44: (cell type enhanced, 1843.5 nCPM)
- ANOS1: (cell type enhanced, 234.8 nCPM)
- AOAH: (group enriched, 1165.5 nCPM)
- AP1B1: (cell type enriched, 308.7 nCPM)
- APAF1: (cell type enhanced, 180.7 nCPM)
- APBB1IP: (cell type enriched, 2560.2 nCPM)
- APMAP (adipocyte plasma membrane associated protein): (cell type enhanced, 206.3 nCPM)
- APOBEC3F: (cell type enhanced, 8.7 nCPM)
- APOBR: (group enriched, 10.5 nCPM)
- APOC1: (group enriched, 105.4 nCPM)
- APOC2: (cell type enriched, 326.4 nCPM)
- APOC4: (cell type enhanced, 3.8 nCPM)
- APOE: (cell type enhanced, 624.3 nCPM)
- APPL2: (cell type enhanced, 531.3 nCPM)
- ARAP1: (cell type enhanced, 98.9 nCPM)
- ARHGAP12: (cell type enhanced, 556.3 nCPM)
- ARHGAP15: (group enriched, 1510.9 nCPM)
- ARHGAP22: (cell type enriched, 1542.0 nCPM)
- ARHGAP24: (cell type enriched, 5568.0 nCPM)
- ARHGAP25: (group enriched, 487.9 nCPM)
- ARHGAP27: (cell type enhanced, 94.8 nCPM)
- ARHGAP30: (group enriched, 54.4 nCPM)
- ARHGAP4: (group enriched, 38.5 nCPM)
- ARHGAP45: (group enriched, 70.6 nCPM)
- ARHGAP9: (group enriched, 33.6 nCPM)
- ARHGDIB: (group enriched, 129.1 nCPM)
- ARHGEF40: (cell type enhanced, 85.5 nCPM)
- ARHGEF6: (cell type enhanced, 311.9 nCPM)
- ARID3A: (cell type enhanced, 133.7 nCPM)
- ARID5A: (group enriched, 43.9 nCPM)
- ARL11: (cell type enriched, 31.6 nCPM)
- ARL5A: (cell type enhanced, 369.1 nCPM)
- ARL5C: (cell type enhanced, 19.2 nCPM)
- ARMCX6: (cell type enhanced, 3.4 nCPM)
- ARPC1B: (group enriched, 164.0 nCPM)
- ARRB2: (cell type enhanced, 188.9 nCPM)
- ARRDC2: (cell type enhanced, 42.2 nCPM)
- ARRDC5: (group enriched, 28.3 nCPM)
- ASCL2: (group enriched, 6.9 nCPM)
- ASCL4: (cell type enriched, 11.8 nCPM)
- ASF1B: (cell type enhanced, 1.9 nCPM)
- ATG16L2 (autophagy related 16 like 2): (cell type enhanced, 135.7 nCPM)
- ATM: (cell type enhanced, 888.6 nCPM)
- ATP7A: (cell type enhanced, 8.2 nCPM)
- ATP8B4: (cell type enriched, 1465.9 nCPM)
- AXL (AXL receptor tyrosine kinase): (cell type enhanced, 193.4 nCPM)
- AZIN2: (cell type enhanced, 225.7 nCPM)
- B3GNT5: (cell type enriched, 360.9 nCPM)
- B4GALT1 (beta-1,4-galactosyltransferase 1): (cell type enhanced, 195.8 nCPM)
- BATF3: (cell type enhanced, 31.1 nCPM)
- BCAR3: (cell type enhanced, 248.8 nCPM)
- BCL2L11: (cell type enhanced, 43.3 nCPM)
- BHLHE41 (basic helix-loop-helix family member e41): (cell type enriched, 556.3 nCPM)
- BIK: (cell type enhanced, 2.0 nCPM)
- BIN2: (group enriched, 205.0 nCPM)
- BIRC7: (cell type enhanced, 1.2 nCPM)
- BLNK: (cell type enriched, 868.9 nCPM)
- BMF: (cell type enhanced, 13.1 nCPM)
- BMP2K: (cell type enhanced, 1593.1 nCPM)
- BNC2: (group enriched, 1021.7 nCPM)
- BRCA2: (cell type enhanced, 19.2 nCPM)
- BTG2: (cell type enhanced, 173.2 nCPM)
- BTK: (cell type enriched, 76.5 nCPM)
- C12orf42: (cell type enhanced, 85.1 nCPM)
- C12orf75: (cell type enhanced, 213.7 nCPM)
- C13orf46: (cell type enhanced, 4.4 nCPM)
- C19orf38 (chromosome 19 open reading frame 38): (cell type enhanced, 16.3 nCPM)
- C1orf162: (cell type enhanced, 24.0 nCPM)
- C1QA: (cell type enriched, 167.9 nCPM)
- C1QB: (cell type enriched, 378.6 nCPM)
- C1QC: (cell type enriched, 409.5 nCPM)
- C3: (cell type enriched, 753.0 nCPM)
- C3AR1: (cell type enriched, 99.7 nCPM)
- C5AR2: (cell type enhanced, 20.0 nCPM)
- C5orf58: (cell type enhanced, 2.7 nCPM)
- C9: (cell type enhanced, 7.2 nCPM)
- CABP4: (cell type enhanced, 7.7 nCPM)
- CACNA2D4: (cell type enhanced, 6.1 nCPM)
- CALCR: (group enriched, 45.3 nCPM)
- CALHM6: (cell type enhanced, 10.4 nCPM)
- CAPG: (cell type enhanced, 47.4 nCPM)
- CAPZB: (cell type enhanced, 696.6 nCPM)
- CARD11: (group enriched, 272.0 nCPM)
- CARD14: (cell type enhanced, 11.6 nCPM)
- CARD6: (cell type enhanced, 17.0 nCPM)
- CARD8: (group enriched, 195.4 nCPM)
- CARD9: (cell type enriched, 27.8 nCPM)
- CASP1: (group enriched, 38.9 nCPM)
- CASP10: (group enriched, 77.3 nCPM)
- CASP4: (group enriched, 44.2 nCPM)
- CASP5: (group enriched, 3.5 nCPM)
- CASP7: (group enriched, 13.1 nCPM)
- CASP8 (caspase 8): (group enriched, 49.1 nCPM)
- CASS4 (Cas scaffold protein family member 4): (group enriched, 91.6 nCPM)
- CC2D2B: (cell type enhanced, 102.5 nCPM)
- CCDC187: (group enriched, 3.1 nCPM)
- CCDC194 (coiled-coil domain containing 194): (cell type enhanced, 1.5 nCPM)
- CCDC200: (cell type enhanced, 61.1 nCPM)
- CCDC88B: (cell type enhanced, 54.9 nCPM)
- CCL20: (group enriched, 4.8 nCPM)
- CCL3: (group enriched, 29.7 nCPM)
- CCL3L3: (cell type enriched, 8.1 nCPM)
- CCL4L2: (group enriched, 11.5 nCPM)
- CCL8: (cell type enriched, 2.8 nCPM)
- CCND1: (group enriched, 60.4 nCPM)
- CCR1: (cell type enriched, 44.4 nCPM)
- CCR3: (cell type enhanced, 2.2 nCPM)
- CCRL2: (cell type enhanced, 2.4 nCPM)
- CD14: (cell type enriched, 162.3 nCPM)
- CD163: (cell type enriched, 33.5 nCPM)
- CD180: (group enriched, 17.2 nCPM)
- CD19: (cell type enhanced, 1.0 nCPM)
- CD1D (CD1d molecule): (group enriched, 2.0 nCPM)
- CD209: (cell type enhanced, 1.6 nCPM)
- CD274: (cell type enriched, 36.7 nCPM)
- CD300A: (group enriched, 63.4 nCPM)
- CD300C: (group enriched, 4.9 nCPM)
- CD300LF: (cell type enhanced, 24.1 nCPM)
- CD302: (cell type enhanced, 154.3 nCPM)
- CD33: (cell type enriched, 37.3 nCPM)
- CD37: (group enriched, 120.8 nCPM)
- CD4: (cell type enhanced, 162.0 nCPM)
- CD40: (cell type enhanced, 29.2 nCPM)
- CD53: (group enriched, 423.9 nCPM)
- CD58: (cell type enhanced, 123.4 nCPM)
- CD68: (cell type enriched, 88.4 nCPM)
- CD69: (group enriched, 124.4 nCPM)
- CD74: (cell type enriched, 1596.0 nCPM)
- CD80 (CD80 molecule): (cell type enhanced, 4.2 nCPM)
- CD83: (group enriched, 261.1 nCPM)
- CD84: (group enriched, 226.4 nCPM)
- CD86: (cell type enriched, 472.7 nCPM)
- CD93: (group enriched, 10.9 nCPM)
- CDCP1: (cell type enhanced, 31.6 nCPM)
- CDKN1A: (group enriched, 45.6 nCPM)
- CDKN2A: (group enriched, 28.1 nCPM)
- CEACAM21: (group enriched, 43.6 nCPM)
- CEACAM4: (cell type enhanced, 3.7 nCPM)
- CEBPA: (cell type enriched, 104.2 nCPM)
- CEBPB: (cell type enhanced, 136.6 nCPM)
- CEBPE: (cell type enriched, 2.9 nCPM)
- CFD: (group enriched, 24.1 nCPM)
- CGAS (cyclic GMP-AMP synthase): (cell type enhanced, 51.0 nCPM)
- CH25H (cholesterol 25-hydroxylase): (cell type enriched, 95.5 nCPM)
- CHCHD7 (coiled-coil-helix-coiled-coil-helix domain containing 7): (cell type enhanced, 46.6 nCPM)
- CHCT1: (cell type enriched, 7.6 nCPM)
- CHD7: (cell type enhanced, 470.6 nCPM)
- CHEK2: (cell type enhanced, 36.3 nCPM)
- CHI3L1: (cell type enhanced, 13.5 nCPM)
- CHI3L2: (group enriched, 1.6 nCPM)
- CHST11: (cell type enhanced, 1872.3 nCPM)
- CHST14: (group enriched, 4.2 nCPM)
- CIITA: (cell type enriched, 287.9 nCPM)
- CKLF: (cell type enhanced, 163.9 nCPM)
- CLCN5: (cell type enhanced, 169.2 nCPM)
- CLDN23: (cell type enhanced, 1.6 nCPM)
- CLDN7: (cell type enhanced, 1.7 nCPM)
- CLEC17A: (cell type enriched, 40.1 nCPM)
- CLEC19A: (cell type enhanced, 35.4 nCPM)
- CLEC2D: (group enriched, 218.7 nCPM)
- CLEC4A: (cell type enhanced, 21.1 nCPM)
- CLEC5A: (cell type enriched, 11.6 nCPM)
- CLEC7A: (cell type enriched, 297.3 nCPM)
- CLEC9A: (cell type enriched, 137.6 nCPM)
- CLIC1: (group enriched, 27.7 nCPM)
- CLN8: (cell type enhanced, 5.4 nCPM)
- CMKLR1: (group enriched, 144.7 nCPM)
- CMTM3: (cell type enhanced, 30.5 nCPM)
- CMTM6: (cell type enhanced, 138.3 nCPM)
- CMTM7: (group enriched, 232.6 nCPM)
- CNPY3: (group enriched, 129.5 nCPM)
- COL8A2: (group enriched, 30.5 nCPM)
- COLGALT1 (collagen beta(1-O)galactosyltransferase 1): (cell type enhanced, 99.8 nCPM)
- COQ2: (cell type enhanced, 42.4 nCPM)
- CORO1A: (group enriched, 44.4 nCPM)
- COTL1: (cell type enhanced, 222.6 nCPM)
- CPA6: (group enriched, 101.8 nCPM)
- CPED1 (cadherin like and PC-esterase domain containing 1): (group enriched, 979.4 nCPM)
- CPVL (carboxypeptidase vitellogenic like): (cell type enhanced, 267.7 nCPM)
- CREBL2: (cell type enhanced, 150.3 nCPM)
- CRYBB1: (cell type enriched, 6.3 nCPM)
- CSF1R (colony stimulating factor 1 receptor): (cell type enriched, 840.3 nCPM)
- CSF2RA: (cell type enriched, 4.3 nCPM)
- CSF2RB: (group enriched, 15.3 nCPM)
- CSF3R: (cell type enriched, 410.8 nCPM)
- CSGALNACT1: (cell type enhanced, 1308.5 nCPM)
- CSTA (cystatin A): (group enriched, 1.0 nCPM)
- CTLA4: (cell type enhanced, 3.8 nCPM)
- CTSB: (cell type enriched, 499.5 nCPM)
- CTSC: (group enriched, 259.7 nCPM)
- CTSH: (cell type enhanced, 99.3 nCPM)
- CTSS (cathepsin S): (group enriched, 216.3 nCPM)
- CTSZ: (cell type enhanced, 143.7 nCPM)
- CTTNBP2NL: (group enriched, 428.6 nCPM)
- CX3CR1 (C-X3-C motif chemokine receptor 1): (cell type enriched, 983.8 nCPM)
- CXCL10: (group enriched, 3.2 nCPM)
- CXCL16: (cell type enhanced, 65.8 nCPM)
- CXCL8: (cell type enhanced, 2.4 nCPM)
- CXCR2: (group enriched, 1.3 nCPM)
- CYBA: (group enriched, 293.7 nCPM)
- CYBB: (cell type enriched, 486.8 nCPM)
- CYBC1: (cell type enhanced, 77.0 nCPM)
- CYFIP1: (cell type enriched, 1301.1 nCPM)
- CYP26A1: (group enriched, 5.6 nCPM)
- CYP26C1: (cell type enriched, 14.8 nCPM)
- CYP2S1: (cell type enhanced, 4.7 nCPM)
- CYP8B1: (cell type enhanced, 5.2 nCPM)
- CYRIB (CYFIP related Rac1 interactor B): (cell type enhanced, 1547.9 nCPM)
- CYSLTR1: (cell type enhanced, 107.0 nCPM)
- CYTH4: (group enriched, 144.5 nCPM)
- CYTL1: (group enriched, 102.6 nCPM)
- DAGLB: (cell type enhanced, 118.5 nCPM)
- DAPP1: (group enriched, 62.0 nCPM)
- DDAH2: (group enriched, 29.2 nCPM)
- DDB2: (cell type enhanced, 79.6 nCPM)
- DDX60L: (cell type enhanced, 137.9 nCPM)
- DEF6: (group enriched, 110.8 nCPM)
- DENND11: (cell type enhanced, 227.4 nCPM)
- DENND1C: (group enriched, 30.9 nCPM)
- DENND3: (cell type enhanced, 365.5 nCPM)
- DEPDC7 (DEP domain containing 7): (cell type enhanced, 8.1 nCPM)
- DHRS3: (group enriched, 119.0 nCPM)
- DHRS9: (cell type enriched, 119.0 nCPM)
- DIAPH2 (diaphanous related formin 2): (cell type enhanced, 1427.1 nCPM)
- DISC1: (cell type enhanced, 1466.3 nCPM)
- DISP1: (cell type enhanced, 781.3 nCPM)
- DLEU7: (cell type enhanced, 340.7 nCPM)
- DNASE2: (cell type enhanced, 28.6 nCPM)
- DOCK11: (cell type enhanced, 364.0 nCPM)
- DOCK2: (group enriched, 1056.9 nCPM)
- DOCK4: (cell type enriched, 8867.4 nCPM)
- DOCK8: (group enriched, 3289.7 nCPM)
- DOK1 (docking protein 1): (cell type enriched, 38.1 nCPM)
- DOK3: (cell type enhanced, 37.8 nCPM)
- DPEP2: (group enriched, 38.2 nCPM)
- DSC2: (cell type enhanced, 26.9 nCPM)
- DTX2: (cell type enhanced, 42.9 nCPM)
- DTX3L: (cell type enhanced, 30.9 nCPM)
- DYRK4: (cell type enhanced, 12.8 nCPM)
- EBI3: (cell type enriched, 52.5 nCPM)
- EDA: (cell type enhanced, 220.4 nCPM)
- EDA2R: (cell type enhanced, 29.3 nCPM)
- EFCAB13: (cell type enhanced, 125.6 nCPM)
- EFNA4: (cell type enhanced, 3.3 nCPM)
- EFNB1: (cell type enhanced, 12.5 nCPM)
- EGR2: (cell type enhanced, 3.7 nCPM)
- EHBP1L1: (group enriched, 71.9 nCPM)
- EHD4: (cell type enhanced, 50.4 nCPM)
- EIF4EBP1: (cell type enhanced, 16.5 nCPM)
- ELF1: (cell type enhanced, 420.3 nCPM)
- ELF4: (group enriched, 28.6 nCPM)
- ELK3: (group enriched, 160.7 nCPM)
- ELMO1: (cell type enhanced, 2611.5 nCPM)
- EML4: (cell type enhanced, 543.8 nCPM)
- ENPP1: (cell type enhanced, 83.2 nCPM)
- ENSG00000249141: (cell type enhanced, 41.0 nCPM)
- ENSG00000250644: (cell type enhanced, 1.1 nCPM)
- ENSG00000260861: (cell type enhanced, 2.1 nCPM)
- ENTPD1: (group enriched, 763.4 nCPM)
- EPB41L2: (cell type enhanced, 2248.2 nCPM)
- EPSTI1: (group enriched, 228.5 nCPM)
- ERMAP: (cell type enhanced, 104.2 nCPM)
- ERP27: (group enriched, 10.2 nCPM)
- ERV3-1: (cell type enhanced, 1.9 nCPM)
- ESRRB: (group enriched, 23.6 nCPM)
- ETV5: (cell type enhanced, 275.6 nCPM)
- ETV6: (cell type enhanced, 987.8 nCPM)
- EVI2A: (cell type enhanced, 24.2 nCPM)
- EVI2B (ecotropic viral integration site 2B): (group enriched, 61.1 nCPM)
- F13A1: (cell type enhanced, 99.1 nCPM)
- F2RL1: (cell type enhanced, 5.4 nCPM)
- FAM110A: (cell type enhanced, 12.3 nCPM)
- FAM111A: (cell type enhanced, 73.2 nCPM)
- FAM149A (family with sequence similarity 149 member A): (cell type enriched, 729.4 nCPM)
- FAM177B: (cell type enriched, 225.9 nCPM)
- FAM180B: (cell type enhanced, 3.5 nCPM)
- FAM3B: (cell type enhanced, 6.7 nCPM)
- FAM78A: (group enriched, 62.0 nCPM)
- FAS: (group enriched, 20.9 nCPM)
- FBP1: (cell type enhanced, 12.4 nCPM)
- FCAR: (group enriched, 5.4 nCPM)
- FCER1A: (group enriched, 1.5 nCPM)
- FCER1G: (group enriched, 94.5 nCPM)
- FCGBP: (cell type enriched, 76.5 nCPM)
- FCGR1A: (cell type enriched, 24.2 nCPM)
- FCGR2A: (group enriched, 82.9 nCPM)
- FCGR2B: (cell type enhanced, 8.4 nCPM)
- FCGR2C: (group enriched, 37.4 nCPM)
- FCGR3A: (group enriched, 8.0 nCPM)
- FCGR3B: (group enriched, 2.1 nCPM)
- FCGRT (Fc gamma receptor and transporter): (cell type enhanced, 118.2 nCPM)
- FCHSD2 (FCH and double SH3 domains 2): (cell type enhanced, 1570.0 nCPM)
- FERMT3: (group enriched, 28.9 nCPM)
- FES: (cell type enhanced, 19.5 nCPM)
- FFAR4: (cell type enhanced, 36.7 nCPM)
- FGD2: (cell type enriched, 327.4 nCPM)
- FGD3: (group enriched, 102.0 nCPM)
- FGD4: (cell type enhanced, 1071.7 nCPM)
- FGF20: (cell type enriched, 97.6 nCPM)
- FGL1: (cell type enriched, 165.9 nCPM)
- FGL2: (group enriched, 130.6 nCPM)
- FHOD1: (cell type enhanced, 27.3 nCPM)
- FKBP5 (FKBP prolyl isomerase 5): (cell type enhanced, 453.7 nCPM)
- FLI1: (group enriched, 678.7 nCPM)
- FMNL1: (group enriched, 93.8 nCPM)
- FMNL3: (group enriched, 695.8 nCPM)
- FOLR2: (cell type enriched, 38.2 nCPM)
- FOS: (group enriched, 281.5 nCPM)
- FOSL1: (group enriched, 2.9 nCPM)
- FOXN3: (cell type enhanced, 995.3 nCPM)
- FPR1: (cell type enriched, 26.0 nCPM)
- FPR2: (cell type enhanced, 1.9 nCPM)
- FPR3: (cell type enriched, 17.3 nCPM)
- FRRS1: (cell type enhanced, 42.3 nCPM)
- FTL: (cell type enhanced, 1112.8 nCPM)
- FXYD5: (group enriched, 46.5 nCPM)
- FYB1: (group enriched, 1253.7 nCPM)
- FZD2: (cell type enhanced, 16.0 nCPM)
- GAA: (cell type enhanced, 99.3 nCPM)
- GAB2: (cell type enhanced, 1026.5 nCPM)
- GAB3: (group enriched, 202.5 nCPM)
- GAK: (cell type enhanced, 201.2 nCPM)
- GAL3ST4: (cell type enriched, 93.6 nCPM)
- GALNT2: (cell type enhanced, 619.5 nCPM)
- GAPT: (cell type enriched, 15.6 nCPM)
- GAS2L3: (cell type enhanced, 26.0 nCPM)
- GASK1B: (cell type enhanced, 151.7 nCPM)
- GBGT1: (cell type enhanced, 22.3 nCPM)
- GCNT2: (cell type enhanced, 285.1 nCPM)
- GCSAM (germinal center associated signaling and motility): (group enriched, 1.1 nCPM)
- GCSAML: (cell type enhanced, 4.9 nCPM)
- GGTA1: (cell type enriched, 225.6 nCPM)
- GHRL: (cell type enhanced, 11.3 nCPM)
- GIMAP1 (GTPase, IMAP family member 1): (group enriched, 43.5 nCPM)
- GIMAP2: (group enriched, 34.2 nCPM)
- GIMAP4: (group enriched, 70.2 nCPM)
- GIMAP5: (group enriched, 29.6 nCPM)
- GIMAP6: (group enriched, 14.8 nCPM)
- GIMAP8: (group enriched, 118.1 nCPM)
- GIPC3: (cell type enhanced, 2.0 nCPM)
- GLDN: (group enriched, 338.5 nCPM)
- GLIPR1: (cell type enhanced, 146.3 nCPM)
- GM2A: (cell type enhanced, 40.9 nCPM)
- GMIP: (cell type enhanced, 43.2 nCPM)
- GNA13 (G protein subunit alpha 13): (cell type enhanced, 227.2 nCPM)
- GNA15 (G protein subunit alpha 15): (cell type enriched, 30.4 nCPM)
- GNB4: (cell type enhanced, 543.3 nCPM)
- GNGT1: (cell type enhanced, 4.1 nCPM)
- GNGT2: (cell type enhanced, 3.2 nCPM)
- GPC2: (cell type enhanced, 8.4 nCPM)
- GPN3: (cell type enhanced, 56.9 nCPM)
- GPNMB: (group enriched, 43.7 nCPM)
- GPR132: (group enriched, 28.6 nCPM)
- GPR141 (G protein-coupled receptor 141): (group enriched, 1.0 nCPM)
- GPR160: (cell type enriched, 41.5 nCPM)
- GPR183: (group enriched, 216.7 nCPM)
- GPR34: (cell type enriched, 332.2 nCPM)
- GPR65: (group enriched, 43.3 nCPM)
- GPR84: (cell type enriched, 3.7 nCPM)
- GPRC5D: (cell type enhanced, 1.7 nCPM)
- GPSM3: (group enriched, 39.6 nCPM)
- GPX1: (cell type enhanced, 266.7 nCPM)
- GRAP: (group enriched, 5.8 nCPM)
- GRAPL: (group enriched, 3.0 nCPM)
- GRB2 (growth factor receptor bound protein 2): (cell type enhanced, 404.2 nCPM)
- GRHL3 (grainyhead like transcription factor 3): (group enriched, 1.9 nCPM)
- GRN: (cell type enhanced, 109.5 nCPM)
- GSAP: (cell type enhanced, 272.0 nCPM)
- GSDMD: (group enriched, 21.3 nCPM)
- GSN: (group enriched, 315.0 nCPM)
- GTSF1 (gametocyte specific factor 1): (cell type enhanced, 1.5 nCPM)
- GYPC: (cell type enhanced, 87.4 nCPM)
- H1-2: (cell type enhanced, 15.2 nCPM)
- H1-3: (group enriched, 12.7 nCPM)
- H1-4: (cell type enhanced, 19.3 nCPM)
- H2AC11: (group enriched, 4.1 nCPM)
- H2AC12: (cell type enriched, 1.6 nCPM)
- H2AC15: (cell type enhanced, 3.3 nCPM)
- H2AC17: (group enriched, 3.3 nCPM)
- H2AC20: (cell type enhanced, 6.3 nCPM)
- H2AC21: (cell type enhanced, 1.4 nCPM)
- H2AC6 (H2A clustered histone 6): (cell type enhanced, 392.5 nCPM)
- H2AC7: (cell type enriched, 7.7 nCPM)
- H2AC8: (group enriched, 9.6 nCPM)
- H2BC11: (group enriched, 17.7 nCPM)
- H2BC18: (cell type enriched, 91.1 nCPM)
- H2BC21: (cell type enhanced, 34.3 nCPM)
- H2BC4: (cell type enhanced, 19.6 nCPM)
- H2BC5: (cell type enhanced, 53.5 nCPM)
- H2BC7: (cell type enriched, 23.1 nCPM)
- H2BC8: (group enriched, 26.7 nCPM)
- H2BC9: (group enriched, 6.4 nCPM)
- H3-7: (cell type enriched, 3.7 nCPM)
- H3C10 (H3 clustered histone 10): (group enriched, 2.0 nCPM)
- H3C4 (H3 clustered histone 4): (group enriched, 3.4 nCPM)
- H3C6 (H3 clustered histone 6): (cell type enhanced, 2.8 nCPM)
- H4C5 (H4 clustered histone 5): (cell type enhanced, 5.7 nCPM)
- HAAO: (cell type enhanced, 49.4 nCPM)
- HACD4: (cell type enhanced, 88.3 nCPM)
- HAMP: (cell type enriched, 28.2 nCPM)
- HAVCR1: (cell type enhanced, 9.9 nCPM)
- HAVCR2: (cell type enriched, 280.0 nCPM)
- HCG22: (cell type enriched, 182.0 nCPM)
- HCK: (group enriched, 286.3 nCPM)
- HCLS1 (hematopoietic cell-specific Lyn substrate 1): (group enriched, 224.3 nCPM)
- HECA: (cell type enhanced, 149.8 nCPM)
- HHEX: (group enriched, 34.4 nCPM)
- HK2: (group enriched, 130.1 nCPM)
- HLA-DMA: (cell type enriched, 158.3 nCPM)
- HLA-DMB: (cell type enriched, 154.3 nCPM)
- HLA-DOA: (cell type enriched, 26.9 nCPM)
- HLA-DPA1: (cell type enriched, 359.8 nCPM)
- HLA-DPB1: (group enriched, 263.9 nCPM)
- HLA-DQA1: (cell type enriched, 107.1 nCPM)
- HLA-DQA2: (cell type enriched, 2.6 nCPM)
- HLA-DQB1: (group enriched, 120.7 nCPM)
- HLA-DQB2 (major histocompatibility complex, class II, DQ beta 2): (group enriched, 4.1 nCPM)
- HLA-DRA (major histocompatibility complex, class II, DR alpha): (cell type enriched, 734.2 nCPM)
- HLA-DRB1: (cell type enriched, 523.1 nCPM)
- HLA-DRB5 (major histocompatibility complex, class II, DR beta 5): (cell type enriched, 203.0 nCPM)
- HMOX1: (group enriched, 56.5 nCPM)
- HNMT: (cell type enhanced, 142.3 nCPM)
- HPGDS: (cell type enriched, 163.0 nCPM)
- HPS3 (HPS3 biogenesis of lysosomal organelles complex 2 subunit 1): (cell type enhanced, 204.5 nCPM)
- HPSE: (cell type enriched, 59.3 nCPM)
- HS3ST4: (cell type enhanced, 1223.5 nCPM)
- HSD17B11 (hydroxysteroid 17-beta dehydrogenase 11): (cell type enhanced, 83.0 nCPM)
- HSPA1A: (cell type enhanced, 1466.5 nCPM)
- HSPA1B: (cell type enhanced, 558.7 nCPM)
- HSPA6 (heat shock protein family A (Hsp70) member 6): (group enriched, 20.5 nCPM)
- HSPBAP1 (HSPB1 associated protein 1): (cell type enhanced, 197.2 nCPM)
- HTRA1: (cell type enhanced, 348.6 nCPM)
- HTRA4: (cell type enhanced, 3.8 nCPM)
- IER3: (group enriched, 94.8 nCPM)
- IFI16 (interferon gamma inducible protein 16): (cell type enhanced, 504.5 nCPM)
- IFI30: (group enriched, 45.3 nCPM)
- IFI44L: (cell type enhanced, 199.7 nCPM)
- IFNGR1: (cell type enhanced, 750.0 nCPM)
- IGF1 (insulin like growth factor 1): (group enriched, 138.0 nCPM)
- IGF2BP3: (cell type enhanced, 23.7 nCPM)
- IGFLR1: (group enriched, 12.1 nCPM)
- IGSF21: (cell type enhanced, 431.0 nCPM)
- IGSF6: (cell type enriched, 152.0 nCPM)
- IKBIP: (cell type enhanced, 72.2 nCPM)
- IKBKE: (cell type enhanced, 25.1 nCPM)
- IKZF1: (group enriched, 628.5 nCPM)
- IL10: (cell type enriched, 6.4 nCPM)
- IL10RA: (group enriched, 125.7 nCPM)
- IL12RB1: (group enriched, 10.3 nCPM)
- IL13RA1 (interleukin 13 receptor subunit alpha 1): (group enriched, 384.0 nCPM)
- IL15RA: (group enriched, 24.9 nCPM)
- IL17RA: (cell type enhanced, 270.4 nCPM)
- IL18: (cell type enriched, 338.5 nCPM)
- IL18BP: (cell type enhanced, 10.3 nCPM)
- IL19 (interleukin 19): (cell type enhanced, 2.5 nCPM)
- IL1A: (cell type enriched, 30.2 nCPM)
- IL1B: (group enriched, 27.1 nCPM)
- IL27: (cell type enhanced, 1.5 nCPM)
- IL4I1: (cell type enhanced, 4.0 nCPM)
- IL4R: (cell type enhanced, 90.5 nCPM)
- IL6: (group enriched, 3.4 nCPM)
- IL6R: (cell type enhanced, 194.2 nCPM)
- IL6ST: (cell type enhanced, 924.1 nCPM)
- ILDR1: (cell type enriched, 2.6 nCPM)
- IMPA2: (cell type enhanced, 25.3 nCPM)
- INKA1: (cell type enhanced, 25.1 nCPM)
- INPP5D: (cell type enhanced, 1257.2 nCPM)
- INPPL1: (cell type enhanced, 54.4 nCPM)
- IPCEF1: (cell type enhanced, 62.9 nCPM)
- IRAG2: (cell type enhanced, 364.4 nCPM)
- IRAK2: (cell type enhanced, 62.8 nCPM)
- IRAK3: (cell type enhanced, 417.8 nCPM)
- IRAK4: (cell type enhanced, 80.0 nCPM)
- IRF5: (cell type enriched, 55.7 nCPM)
- IRF7: (cell type enhanced, 19.1 nCPM)
- IRF8: (cell type enriched, 202.5 nCPM)
- ITGA5: (group enriched, 54.2 nCPM)
- ITGAD (integrin subunit alpha D): (group enriched, 1.4 nCPM)
- ITGAM: (cell type enriched, 246.3 nCPM)
- ITGAX: (cell type enriched, 457.7 nCPM)
- ITGB2: (group enriched, 126.3 nCPM)
- ITGB5: (cell type enhanced, 201.5 nCPM)
- ITPR2: (cell type enhanced, 3257.5 nCPM)
- ITPRIP: (group enriched, 27.5 nCPM)
- ITPRIPL1: (group enriched, 4.7 nCPM)
- JAK3: (group enriched, 20.5 nCPM)
- KBTBD12: (cell type enhanced, 348.3 nCPM)
- KCNE3: (group enriched, 27.9 nCPM)
- KCNIP1: (cell type enhanced, 792.5 nCPM)
- KCNJ5 (potassium inwardly rectifying channel subfamily J member 5): (group enriched, 31.9 nCPM)
- KCNK13: (group enriched, 330.9 nCPM)
- KCNK6: (cell type enhanced, 46.6 nCPM)
- KCNMB1: (group enriched, 172.4 nCPM)
- KCNN4 (potassium calcium-activated channel subfamily N member 4): (cell type enhanced, 11.0 nCPM)
- KCNQ1: (cell type enhanced, 392.3 nCPM)
- KCNQ3: (cell type enhanced, 2585.5 nCPM)
- KCTD12: (cell type enhanced, 178.8 nCPM)
- KIF20B: (cell type enhanced, 73.3 nCPM)
- KLHL33: (cell type enhanced, 5.2 nCPM)
- KLHL6 (kelch like family member 6): (group enriched, 95.1 nCPM)
- KYNU: (group enriched, 180.0 nCPM)
- LAIR1: (group enriched, 108.8 nCPM)
- LAIR2 (leukocyte associated immunoglobulin like receptor 2): (cell type enhanced, 1.6 nCPM)
- LAPTM5 (lysosomal protein transmembrane 5): (group enriched, 256.1 nCPM)
- LAT2: (cell type enriched, 173.5 nCPM)
- LCP2: (group enriched, 147.1 nCPM)
- LDLRAD4: (cell type enhanced, 2320.1 nCPM)
- LGALS9: (cell type enhanced, 90.1 nCPM)
- LGMN: (cell type enhanced, 117.8 nCPM)
- LGSN: (cell type enhanced, 1.8 nCPM)
